Organism: Homo sapiens
Source: Gene Ontology annotations
Aspect: cellular component
Evidence codes: IBA biological aspect of ancestor; IEA electronic annotation; ISS sequence or structural similarity

Genes annotated directly (2):
- GRXCR2 (glutaredoxin and cysteine rich domain containing 2): is active in, IBA | located in, IEA
- FCHSD2 (FCH and double SH3 domains 2): located in, ISS; IEA

GO term: stereocilium shaft
The shaft comprises the majority of the length of the stereocilium. This region is notable for the extreme stability of actin filaments, which are highly crosslinked into a parallel bundle.
Identifier: GO:0120043
Parent terms: is a cellular anatomical structure; part of stereocilium
